# IFAP syndrome 1, with or without BRESHECK syndrome

Organism: Homo sapiens
Source: GenCC gene-disease validity submissions

Genes (1):
- MBTPS2 (membrane bound transcription factor peptidase, site 2): strong (x-linked, Ambry Genetics); definitive (x-linked, ClinGen) PMID:19361614 PMID:21179107; strong (x-linked, Labcorp Genetics (formerly Invitae)) PMID:19361614 PMID:21179107; supportive (autosomal dominant, Orphanet) PMID:21600032; 1 more

Identifier: MONDO:0100213
